endocytic vesicle
Candida parapsilosis CDC317, Gene Ontology annotations

A membrane-bounded intracellular vesicle formed by invagination of the plasma membrane around an extracellular substance. Endocytic vesicles fuse with early endosomes to deliver the cargo for further sorting.

Identifier: GO:0030139
Synonyms: endocytotic transport vesicle; endocytotic vesicle
Parent terms: is a cytoplasmic vesicle
Aspect: cellular component
Evidence codes: IEA electronic annotation

Genes annotated directly (2):
- CRN1 (Crn1p): located in, IEA
- CPAR2_803210 (uncharacterized protein): located in, IEA
